Organism: Homo sapiens
Source: Human Phenotype Ontology gene annotations

Genes with this phenotype in their diseases (4):
- SMAD4 (SMAD family member 4): Hereditary hemorrhagic telangiectasia (ORPHA:774, frequent); juvenile polyposis/hereditary hemorrhagic telangiectasia syndrome (OMIM:175050, 4/7)
- ENG (endoglin): Hereditary hemorrhagic telangiectasia (ORPHA:774, frequent); telangiectasia, hereditary hemorrhagic, type 1 (OMIM:187300, 1/2)
- GDF2 (growth differentiation factor 2): Hereditary hemorrhagic telangiectasia (ORPHA:774, frequent)
- ACVRL1 (activin A receptor like type 1): telangiectasia, hereditary hemorrhagic, type 2 (OMIM:600376); Hereditary hemorrhagic telangiectasia (ORPHA:774, frequent)

Phenotype: Hepatic arteriovenous malformation
Identifier: HP:0006574
Synonyms: Liver arteriovenous malformation
Parent terms: is a Abnormality of the hepatic vasculature; is a Arteriovenous malformation
